Disease: complement factor I deficiency
Species: Danio rerio
Database: Alliance of Genome Resources disease annotations
Description: A complement deficiency that is characterized by recurrent pyogenic bacterial infections that is the result of complement component 3 deficiency.
Identifier: DOID:0050419
Synonyms: C3G2; C3 glomerulopathy 2; C3 inactivator deficiency; CFID; complement component 3 inactivator deficiency
Parent terms: is a complement deficiency
Evidence codes: IEA electronic annotation

Associated genes (1):
- cfi (complement factor I): implicated via orthology, IEA based on CFI (Hsa)
